Organism: Homo sapiens
Source: ChEA3 tissue library, all tissues
Content: genes co-expressed with the factor in samples of this tissue

Co-expressed genes (300):
KRT18P37, RP11-598O12.1, ANKRD20A10P, CCDC177, SENP1, EFCAB6, FYRD1, FTOP1, RP3-348I23.3, GPATCH2L, SAMD5, RP3-419C19.3, BRD8, EPHA7, GAPDHP62, RPSAP33, HINFP, IFT46, RBBP8P1, ZNF251, CEP57, SRGAP2C, ANKRD18B, CAND1, RALGAPA1P1,
AC003006.7, AP3M2, RP11-153M3.1, SEC31B, PMS2, FGF9, COQ6, CMTM6, CTB-51E13.1, ANKRD20A4P, NUP85, ACTMAP, MTCO3P11, RP3-363L9.1, MCC, VN1R82P, GMPR2, C17orf58, NUDT3, DDX24, DRG1, STOX1, FAM227B, RNGTT, TBL1Y,
RPL7P42, RALGAPA2, POGLUT1, CEP170P1, RP11-290L7.3, METTL15P1, PLCB1, RP11-727A23.1, MIA-RAB4B, RP11-123C21.2, SRP54-AS1, CTD-2651B20.4, CHD7, IGBP1, BTN2A3P, GORAB, ZNF32, LYG2, APOO, TEX28, FAM227A, CLEC4G, PES1P2, C2orf42, RP11-115A14.1,
EP400P1, ANKRD20A5P, CCDC18, ZNF407, RP11-159D12.5, TRAPPC11, RBM6, CLCN3P1, RP11-574K11.27, PRDM4, BMS1P4, RP11-139K1.2, DCAF7, DYNAP, GLYATL1P2, NAA16, IKBKB, WDR24, CASP9, FOCAD, LRRC37B, TRIM24, RP11-24B13.2, HACD1, RP11-75L1.2,
ANOS2P, ZNF662, CCZ1B, CFL1P1, SREK1, RPGRIP1L, ZNF121, RPL5P23, SNRNP48, SLC48A1, MTPAP, INSL6, CNOT4, CRB1, MIA, LCN12, SEC14L3, CEP95, SETP2, GATAD2B, C6orf62, SPDYE1, HECA, ZNF518A, SPDYE21,
CREBBP, SMAD2, SMNDC1, RP4-635E18.9, HNRNPLL, LAS1L, ZNF667, SMPDL3A, SUGP1, RP1-76C18.1, SHMT1P1, BDH2P1, APH1B, BLTP1, ENPP6, MDM4, PAPOLA, RBM39, ZNF776, NFXL1, CATIP, AASS, MRFAP1L1, RP4-777O23.3, RP11-113D6.10,
E2F5, CTC-281F24.3, TYSND1, WTAP, NPHP4, ATF2, SEC23IP, DENND4C, AC009237.8, JAKMIP2, CRBN, FAM106A, MBNL2, TRAPPC13P1, C3orf49, EFCAB10, MTERF1, SNX33, MRPS31, PDPK1, RSBN1L, IL1RAPL1, ZIM2, LRRC3B, SEPTIN14P19,
SMYD4, NXNL2, CCZ1, CHRM5, OSGEPL1, RP11-539G18.1, SPDYE7P, ZNHIT6, MAP7D3, C17orf75, RP5-1063M23.3, OGT, PSD4, CCSAP, OLA1P3, C2orf92, KASH5, PRDM16, RP11-152F13.13, USP26, AP000705.8, NTRK3, HPGDS, GPATCH11, ZNF616,
RDH10, TSEN2, TTC23L, MSL2, GCDH, TEX35, NPM1P11, NIBAN3, NLRC3, PSMD4P1, NAPEPLD, CTD-3105H18.18, RP11-561B11.2, ADGRD2, RP11-6L6.2, ZNF665, HMGN1P24, TRIM73, RRN3P1, GGNBP1, ANKRD20A19P, HDAC10, DRC5, ZFP82, IFT122,
N4BP2, HYPK, SUCO, DBF4B, RP11-611O2.3, AP000347.2, FCRL2, LRRC28, BNIP3P26, RP11-515E23.1, INTS10, ERBIN, PKD1L2, WDFY2, MARF1, RP11-619A10.1, PLGLB1, ZBTB48, CBLB, RP11-87O11.1, RASGRP2, RP11-33B1.1, LAMA1, PMCHL1, TRAF5,
SUCLG2P4, CASP8AP2, MAP4K5, SNX2, CD37, TMEM80, ZNG1E, VWA7, ACOXL, SMIM31, IRF2BP2, RPL7P61, ANKAR, CARD8, ZNF284, EEF1B2P5, ANKRD20A11P, AC107982.4, COPS6, ANKRD10, PRR4, INPP5B, TRPV3, RP11-722G7.1, RP11-153M7.3,
LSM12P1, POLR1H, OXNAD1, PRH2, PRDM7, USP34, DOCK3, HEATR3, USP47, PITPNA, DNAH14, LPAR5, METTL9, ZNF286A, ABCF3, FFAR4, CCDC38, TMEM236, C16orf54, DACH1, COQ10BP2, ZMYM5, COMMD10, TEX15, ARHGAP45

Transcription factor: ZNF266 (zinc finger protein 266)
